# regulation of telomerase RNA localization to Cajal body

Organism: Bos taurus
Source: Gene Ontology annotations
Aspect: biological process
Evidence codes: IEA electronic annotation

Any process that modulates the frequency, rate or extent of telomerase RNA localization to Cajal body.

Genes annotated directly (2):
- EXOSC10 (exosome component 10): involved in, IEA
- DCP2 (decapping mRNA 2): involved in, IEA

Further genes annotated to more specific terms (3):
CCT2, CCT4, TCP1

Identifier: GO:1904872
Parent terms: is a regulation of localization
Regulates: regulates telomerase RNA localization to Cajal body
Child terms with annotated genes: positive regulation of telomerase RNA localization to Cajal body (3)
